Organism: Danio rerio
Source: Alliance of Genome Resources disease annotations
Evidence codes: IEA electronic annotation

Associated genes (41):
- adma (adrenomedullin a): marker via orthology, IEA based on ADM (Hsa)
- admb (adrenomedullin b): marker via orthology, IEA based on ADM (Hsa)
- adrb1 (adrenoceptor beta 1): implicated via orthology, IEA based on Adrb1 (Rno)
- agtr1b (angiotensin II receptor, type 1b): implicated via orthology, IEA based on Agtr1a (Rno) | marker via orthology, IEA based on Agtr1a (Rno), Agtr1b (Rno)
- agtr2 (angiotensin II receptor, type 2): implicated via orthology, IEA based on Agtr2 (Rno)
- avpr1aa (arginine vasopressin receptor 1Aa): marker via orthology, IEA based on Avpr1a (Rno)
- avpr1ab (arginine vasopressin receptor 1Ab): marker via orthology, IEA based on Avpr1a (Rno)
- camk2d1 (calcium/calmodulin dependent protein kinase II delta 1): marker via orthology, IEA based on Camk2d (Rno)
- camk2d2 (calcium/calmodulin dependent protein kinase II delta 2): marker via orthology, IEA based on Camk2d (Rno)
- ccnd2a (cyclin D2, a): marker via orthology, IEA based on Ccnd2 (Rno)
- ccnd2b (cyclin D2, b): marker via orthology, IEA based on Ccnd2 (Rno)
- cxcr3.1 (C-X-C motif chemokine receptor 3, tandem duplicate 1): implicated via orthology, IEA based on Cxcr3 (Rno)
- cxcr3.3 (chemokine (C-X-C motif) receptor 3, tandem duplicate 3): implicated via orthology, IEA based on Cxcr3 (Rno)
- dyrk1aa (dual-specificity tyrosine-(Y)-phosphorylation regulated kinase 1A, a): marker via orthology, IEA based on Dyrk1a (Rno)
- dyrk1ab (dual-specificity tyrosine-(Y)-phosphorylation regulated kinase 1A, b): marker via orthology, IEA based on Dyrk1a (Rno)
- eif4g2a (eukaryotic translation initiation factor 4, gamma 2a): marker via orthology, IEA based on Eif4g2 (Rno)
- eif4g2b (eukaryotic translation initiation factor 4, gamma 2b): marker via orthology, IEA based on Eif4g2 (Rno)
- epx (eosinophil peroxidase): marker via orthology, IEA based on Mpo (Rno)
- g6pd (glucose-6-phosphate dehydrogenase): marker via orthology, IEA based on G6pd (Rno)
- gja1b (gap junction protein alpha 1b): marker via orthology, IEA based on Gja1 (Rno)
- gja5a (gap junction protein, alpha 5a): marker via orthology, IEA based on Gja5 (Rno)
- gja5b (gap junction protein, alpha 5b): marker via orthology, IEA based on Gja5 (Rno)
- gzm3.2 (granzyme 3, tandem duplicate 2): marker via orthology, IEA based on Cma1 (Rno)
- havcr1 (hepatitis A virus cellular receptor 1): marker via orthology, IEA based on HAVCR1 (Hsa)
- hdac8 (histone deacetylase 8): marker via orthology, IEA based on Hdac8 (Rno)
- lama2 (laminin subunit alpha 2): marker via orthology, IEA based on Lama2 (Rno)
- mpx (myeloid-specific peroxidase): marker via orthology, IEA based on Mpo (Rno)
- nos1 (nitric oxide synthase 1 (neuronal)): marker via orthology, IEA based on Nos1 (Rno)
- pdgfaa (platelet-derived growth factor alpha polypeptide a): marker via orthology, IEA based on Pdgfa (Rno)
- pdgfab (platelet-derived growth factor alpha polypeptide b): marker via orthology, IEA based on Pdgfa (Rno)
- prl2 (prolactin 2): marker via orthology, IEA based on Prl (Rno)
- ptgs1 (prostaglandin-endoperoxide synthase 1): implicated via orthology, IEA based on Ptgs1 (Rno)
- rela (RELA proto-oncogene, NF-kB subunit a): marker via orthology, IEA based on Rela (Rno)
- ren (renin): marker via orthology, IEA based on REN (Hsa)
- slc9a1a (solute carrier family 9 member A1a): marker via orthology, IEA based on Slc9a1 (Rno)
- slc9a1b (solute carrier family 9 member A1b): marker via orthology, IEA based on Slc9a1 (Rno)
- slc9a3.1 (solute carrier family 9 member A3, tandem duplicate 1): marker via orthology, IEA based on Slc9a3 (Rno)
- slc9a3.2 (solute carrier family 9 member A3, tandem duplicate 2): marker via orthology, IEA based on Slc9a3 (Rno)
- spp1 (secreted phosphoprotein 1): implicated via orthology, IEA based on Spp1 (Rno)
- srsf1a (serine and arginine rich splicing factor 1a): marker via orthology, IEA based on Srsf1 (Rno)
- srsf1b (serine and arginine rich splicing factor 1b): marker via orthology, IEA based on Srsf1 (Rno)

Disease: renovascular hypertension
Hypertension due to RENAL ARTERY OBSTRUCTION or compression.
Identifier: DOID:1591
Synonyms: Goldblatt Hypertension; Goldblatt Syndrome; renal vascular hypertension
Parent terms: is a renal hypertension
